Organism: Rattus norvegicus
Source: Rat Genome Database disease ontology annotations
Evidence codes: ISO sequence orthology

Genes annotated directly (7):
- Ppp1r12b (protein phosphatase 1, regulatory subunit 12B): ISO from CTD PMID:28650484
- Stat5a (signal transducer and activator of transcription 5A): ISO from CTD PMID:15609129
- Agtr2 (angiotensin II receptor, type 2): ISO from CTD PMID:8389152
- Cdh1 (cadherin 1): ISO from ClinVar PMID:15235021; ISO from CTD PMID:17660459
- Agtr1a (angiotensin II receptor, type 1a): ISO from CTD PMID:8389152
- Myh9 (myosin, heavy chain 9): ISO from CTD PMID:28650484
- Tp53bp2 (tumor protein p53 binding protein, 2): ISO from CTD PMID:28650484

Further genes annotated to more specific terms (8):
- Ccnd2 (cyclin D2)
- Ctnna1 (catenin alpha 1)
- Ccnd1 (cyclin D1)
- Faslg (Fas ligand)
- Brca2 (BRCA2, DNA repair associated)
- Cd44 (CD44 molecule)
- Erbb2 (erb-b2 receptor tyrosine kinase 2)
- Ctnnb1 (catenin beta 1)

Disease: breast lobular carcinoma
A breast carcinoma that derives from breast lobules (milk glands).
Identifier: DOID:0050938
Synonyms: lobular carcinoma; lobular carcinoma of breast; lobular carcinoma of the breast; lobular carcinomas
Parent terms: is a adenocarcinoma; is a breast carcinoma; is a Ductal, Lobular, and Medullary Neoplasms
Child terms with annotated genes: invasive lobular carcinoma (10)
